Organism: Xenopus laevis
Source: Gene Ontology annotations
Aspect: biological process
Evidence codes: IDA direct assay; IEA electronic annotation; ISS sequence or structural similarity

Genes annotated directly (4):
- kcnk16.L (potassium channel, two pore domain subfamily K, member 16 L homeolog): acts upstream of or within, IEA
- tmem38a.L (transmembrane protein 38A L homeolog): acts upstream of or within, ISS
- tmem38b.L (transmembrane protein 38B L homeolog): acts upstream of or within, IDA PMID:30770441
- tmem38b.S (transmembrane protein 38B S homeolog): acts upstream of or within, ISS

Further genes annotated to more specific terms (4):
aplnr.L, aplnr.S, fkbp1a.L, fkbp1b.S

GO term: regulation of release of sequestered calcium ion into cytosol
Any process that modulates the frequency, rate or extent of the release into the cytosolic compartment of calcium ions sequestered in the endoplasmic reticulum or mitochondria.
Identifier: GO:0051279
Synonyms: regulation of calcium ion (Ca2+) mobilization; regulation of calcium mobilization; regulation of cytoplasmic release of sequestered calcium ion (Ca2+); regulation of cytoplasmic release of stored calcium ion (Ca2+); regulation of release of stored calcium ion (Ca2+) into cytoplasm; regulation of release of stored calcium ion (Ca2+) into cytosol
Parent terms: is a regulation of calcium ion transmembrane transport
Regulates: regulates release of sequestered calcium ion into cytosol
Child terms with annotated genes: negative regulation of release of sequestered calcium ion into cytosol (1); positive regulation of release of sequestered calcium ion into cytosol (2); regulation of ryanodine-sensitive calcium-release channel activity (2)
